Organism: Mus musculus
Source: miEAA, GO Annotations indirect mature

microRNAs (2):
mmu-miR-3074-2-3p, mmu-miR-3470a

microRNA set: T cell secretory granule organization (GO:0033371)
